protein kinase complex
Canis lupus familiaris, Gene Ontology annotations

A protein complex which is capable of protein kinase activity.

Identifier: GO:1902911
Parent terms: is a transferase complex, transferring phosphorus-containing groups
Child terms with annotated genes: insulin receptor complex (3); nucleotide-activated protein kinase complex (10); Las1 complex (1); serine/threonine protein kinase complex (111)
Aspect: cellular component
Evidence codes: IBA biological aspect of ancestor; IEA electronic annotation

Genes annotated directly (2):
- MAP3K5 (mitogen-activated protein kinase kinase kinase 5): part of, IEA
- NEK10 (NIMA related kinase 10): part of, IBA

Further genes annotated to more specific terms (123):
PRKAB1, INSR, CCNK, A0A8I3MVX6, PRKAA1, CCNJ, STK11, CDK5R1, INSRR, PRKCI, CDKN1A, DBF4, PARD6A, KRAS, CCNL2, C9orf72, LOC487020, CCNH, PRKAA2, PYCARD, PRKX, ATG13, CCNT1, TBC1D5, UVRAG,
CDK4, IKBKG, CCNE2, PHKG1, XRCC5, PRKAG1, SMCR8, CCNL1, ATG101, LOC119867150, CCND3, CNPPD1, MNAT1, ACVR2A, GTF2H5, ACVR2B, CCNG2, ACVR1, XRCC6, PRKAR2B, ERCC3, CDK5, CCNB2, CCNE1, CSNK2A2,
CKS2, CCNF, TAB1, PCNA, CCNA2, PRKACB, PHKA1, CDK13, RB1CC1, CCNO, PHKG2, RAF1, PRKACA, PRKAG3, CCND1, CKS1B, LOC478089, IKBKB, PRKAR1B, AMH, PRKAG2, CCNB3, GTF2H1, STRADB, A0A8I3NZG6,
ZBTB7A, PHKB, CCNB1, DBF4B, A0A8I3N6F7, CSNK2B, A0A8I3RUN5, GTF2H3, TGFBR2, ULK1, CDK2, CDC7, CDK19, CDK17, LOC102156800, A0A8I3N1C2, PRKAB2, ACVR1B, SMG8, A0A8I3NMS6, CDK1, GTF2H4, SESN2, AKAP14, CSNK2A1,
CDK7, CCNQ, A0A8I3PB01, PRKAR2A, CCNA1, SMG9, CDK3, CDK6, CCNP, IGF1R, LAS1L, CCNG1, PRKAR1A, STRADA, CHUK, CDK18, CDK9, CDKN2D, CCNY, CDK12, TAB2, PHKA2, CDK15
